Organism: Homo sapiens
Source: Harmonizome dataset GeneSigDB Published Gene Signatures
Set type: PubMedID
Association: gene-PubMedID associations by PubMedID of publication reporting gene signature
Measurement: association by data aggregation

Genes (9):
BAG2, BCL6, BTG1, CCL2, CCNG2, F3, IL7R, IRF7, PLAU

Set: 18226221-Table2
Study: PMID:18226221
Link: http://genesigdb.org/genesigdb/signaturedetail.jsp?signatureId=18226221-Table2
